Organism: Homo sapiens
Source: ChEA3 tissue library, adipose
Content: genes co-expressed with the factor in samples of this tissue

Co-expressed genes (300):
RLIG1, YME1L1, RPE, KIAA1586, FKTN, SLC30A9, SMIM13, TWF1, COPB1, ZNF146, SMARCAD1, G3BP2, TIPRL, CAND1, PIGK, EFR3A, C6orf120, TMED7, COPB2, TMEM184C, TRIM23, MAP3K7, USO1, RAB3GAP1, EDEM3,
TMED10, RPAP3, ELMOD2, ANKRD13C, ARL6, SSR1, PRRC1, KLHL9, EXTL2, CLDN12, NOC3L, BBS7, VPS37A, EIF2S1, KBTBD6, LMAN1, TMEM263, ZNF214, ZBTB6, CHM, ZNF770, DDX20, MTFR1, RARS1, VTA1,
PHAX, TMTC3, SOCS6, DESI2, EPRS1, TMX3, BTBD1, ZMPSTE24, ZUP1, MINPP1, SKIC3, ZFR, MBLAC2, RIMOC1, RP2, RANBP6, TWSG1, CNIH1, TBK1, SPCS3, HSPA13, UTP23, PPAT, ERGIC2, MAGT1,
MTDH, ZZZ3, ASB7, PRKD3, RWDD4, AP1AR, DHX29, ITGAV, FAF2, CLIC4, SLC30A6, DPY19L3, ATAD1, ZBED8L, POLR2B, TAF1B, GNG12, YIPF5, FBXO30, ZNF597, TMEM181, CUL2, THAP1, DPY19L1, GRSF1,
CDC50A, ZNF184, SMARCA1, STT3B, IBTK, NSF, IPO7, PIGN, SPRTN, DCAF13, COIL, C10orf88, WDR41, GTF3C4, CCDC43, SNX14, EXOC8, GTF2E1, FKBP14, GTPBP8, IFT57, ARL1, CARNMT1, ZNF112, ARFGAP3,
FASTKD2, SEC24A, SRP72, TAF2, NUFIP1, AASDH, NKAPD1, REEP3, DNAAF2, DCLRE1A, ARMCX5, ZNF287, MED21, DCAF17, ZNF565, EIF2AK4, MAN2A1, PI4K2B, INTS13, ANKIB1, GTF2F2, NIPA2, ZNF229, TRMT11, MAPK6,
SDAD1P1, SPAST, BZW1, CROT, MKRN2, PAQR3, TRIM37, TARS1, GTF2H3, GSKIP, MORF4L2, ABCE1, SIKE1, CCT6A, AP4E1, ZNF286A, TTC8, LZIC, ZW10, PRMT3, CMTR2, FBXO28, FAM114A1, WDCP, SEC23A,
SLC35A5, PNPLA8, TRAM1, CAPZA1, SHLD3, TNPO1, CDC27, RFK, APPBP2, ZNF45, PTPDC1, COMMD8, POLR2M, TMA16, DENR, RAB10, CHIC1, SPTY2D1, ETAA1, PPP4R2, NKRF, ELP2, EFCAB7, OSTC, TIGAR,
IFT80, CLCN3, POLR3G, NUDCD1, ERI1, MAK16, USP46, SLC30A1, RBBP9, IFT74, SGTB, OTUD6B, PLRG1, NANP, COMMD2, CDK7, MYNN, SLC35F5, SEC31A, MIB1, GZF1, GSPT2, TMEM117, ZBTB41, VEZT,
SOCS4, LMBRD2, XRCC5, CAPRIN1, MTPN, ELOVL4, PLEKHA8, DHX32, RBM18, LYRM2, GPX8, UFM1, ZNF416, OAT, C8orf48, IL17RB, FAM114A2, TMED2, ZNF260, DYNC1LI1, C5orf22, MTREX, ZNF239, ZKSCAN5, BIVM,
ATP11C, RMDN2, ALG2, TSR1, SEC23IP, ZNF230, ZNF613, STAM2, RECQL, ABRAXAS2, USP38, SLC39A6, MAGOHB, FPGT, NDFIP2, FASTKD3, RAB8B, STYX, TRIQK, SYNC, FAM171B, NIP7, PUS3, TLCD5, ITCH,
RBM45, TMEM39A, CDC40, ADAM9, CAAP1, ZNF300, ERLEC1, WASHC4, FSBP, NAA50, TBC1D23, SOCS5, ZNF627, XRN2, GOPC, FAS, GPC6, DCPH1, TXNDC15, UBFD1, SSR3, RBM7, AAGAB, TBCEL, TDG

Transcription factor: MSANTD4 (Myb/SANT DNA binding domain containing 4 with coiled-coils)
